Gene set: hsa-miR-199a-3p
Species: Homo sapiens
Database: Harmonizome dataset MiRTarBase microRNA Targets
Link: http://mirtarbase.mbc.nctu.edu.tw/php/detail.php?mirtid=MIRT000775
Set type: microRNA
Association: target gene-microRNA associations from low-throughput or high-throughput microRNA targeting studies
Measurement: association by data aggregation

Genes (13):
- CAV2 (caveolin 2)
- CCNL1 (cyclin L1)
- CD44 (CD44 molecule (IN blood group))
- ETS2 (ETS proto-oncogene 2, transcription factor)
- FUT4 (fucosyltransferase 4)
- JUNB (JunB proto-oncogene, AP-1 transcription factor subunit)
- KRT7 (keratin 7)
- MAPK1 (mitogen-activated protein kinase 1)
- MAPK9 (mitogen-activated protein kinase 9)
- MECP2 (methyl-CpG binding protein 2)
- MED6 (mediator complex subunit 6)
- MET (MET proto-oncogene, receptor tyrosine kinase)
- SMARCA2 (SWI/SNF related BAF chromatin remodeling complex subunit ATPase 2)
